Susceptibility to Viral Infections
Homo sapiens, PanelApp Australia gene panels (green: diagnostic grade; amber: borderline; red: low evidence)

This panel was originally developed for the Melbourne Genomics Immunology Flagship by Dr Vanessa Bryant (Walter and Eliza Hall Institute) and Dr Charlotte Slade (Royal Melbourne Hospital). It is currently maintained by VCGS. Updated with the 2019 International Union of Immunological Societies Committee classification, Tangye et al. 2019 and the COVID Human Genetic Effort list, Casanova et al 2020.

Parent terms: is a Immunological disorders

Genes on the panel (54):
- CCR5 (C-C motif chemokine receptor 5): green, (monoallelic; {Hepatitis C virus, resistance to}	609532; {HIV infection, susceptibility/resistance to})
- CD27 (CD27 molecule): green, (biallelic; Lymphoproliferative syndrome 2, MIM#	615122; Host response to EBV) PMID:22801960 PMID:22197273
- CD28 (CD28 molecule): amber, (biallelic; Immunodeficiency-123 with HPV-related verrucosis (IMD123), MIM#620901; isolated susceptibility to cutaneous  - and  -HPVs)
- CD4 (CD4 molecule): green, (biallelic; Immunodeficiency 79, MIM# 619238; Absence of CD4+ T cells) PMID:31781092 PMID:33471124
- CD70 (CD70 molecule): green, (biallelic; Lymphoproliferative syndrome 3, MIM#	618261; Host response to EBV) PMID:28011864
- CIB1 (calcium and integrin binding 1): green, (biallelic; Epidermodysplasia verruciformis 3, MIM#	618267; HPV infections and cancer of the skin) PMID:30068544
- CXCR4 (C-X-C motif chemokine receptor 4): green, (unknown)
- DBR1 (debranching RNA lariats 1): green, (biallelic; {Encephalitis, acute, infection (viral)-induced, susceptibility to, 11}, MIM# 619441; Viral infections of the brainstem) PMID:29474921
- DOCK2 (dedicator of cytokinesis 2): green, (monoallelic; Inborn error of immunity, MONDO:0003778, DOCK2-related) PMID:41654261
- FCGR3A (Fc gamma receptor IIIa): amber, (biallelic; Immunodeficiency 20, MIM# 615707) PMID:8874200 PMID:23006327
- FUT2 (fucosyltransferase 2 (H blood group)): red, (biallelic; Norwalk virus infection, resistance to)
- IFIH1 (interferon induced with helicase C domain 1): green, (both monoallelic and biallelic; Severe viral respiratory infections; Rhinovirus and other RNA viruses) PMID:28716935 PMID:29018476
- IFNAR1 (interferon alpha and beta receptor subunit 1): green, (biallelic; Immunodeficiency 106, susceptibility to viral infections, MIM#	619935; Severe disease caused by Yellow Fever vaccine and Measles vaccine) PMID:31270247
- IFNAR2 (interferon alpha and beta receptor subunit 2): green, (biallelic; Immunodeficiency 45, MIM#	616669) PMID:26424569 PMID:35442417
- IKBKE (inhibitor of nuclear factor kappa B kinase subunit epsilon): amber, (monoallelic; Encephalitis, acute, infection-induced, susceptibility to, MONDO:0800174, IKBKE-related)
- IL18BP (interleukin 18 binding protein): amber, (biallelic; {Hepatitis, fulminant viral, susceptibility to}	618549) PMID:31213488 PMID:41334112
- IL27RA (interleukin 27 receptor subunit alpha): amber, (biallelic; Immunodeficiency 134 (Epstein-Barr virus-specific), MIM# 621405) PMID:38509369
- IRF3 (interferon regulatory factor 3): amber, (monoallelic; {Encephalopathy, acute, infection-induced (herpes-specific), susceptibility to, 7}, MIM#	616532) PMID:20660188 PMID:32972995
- IRF7 (interferon regulatory factor 7): green, (biallelic; Immunodeficiency 39, MIM# 616345) PMID:25814066 PMID:15800576
- IRF9 (interferon regulatory factor 9): amber, (biallelic; Immunodeficiency 65, susceptibility to viral infections	618648) PMID:30826365 PMID:30143481
- ITK (IL2 inducible T cell kinase): green, (biallelic; Lymphoproliferative syndrome 1, MIM#	613011; EBV- associated B cell lymphoproliferation, lymphoma) PMID:19425169 PMID:22289921
- MAGT1 (magnesium transporter 1): green, (x-linked; Immunodeficiency, X-linked, with magnesium defect, Epstein-Barr virus infection and neoplasia, MIM#	300853) PMID:21796205 PMID:24550228
- MCM10 (minichromosome maintenance 10 replication initiation factor): amber, (biallelic; Immunodeficiency-80 with or without congenital cardiomyopathy (IMD80), MIM#619313; Susceptibility to CMV) PMID:32865517 PMID:33712616
- MSN (moesin): green, (x-linked; Immunodeficiency 50, MIM#	300988) PMID:27405666
- NFATC2 (nuclear factor of activated T cells 2): amber, (biallelic; Lymphoproliferative syndrome, MONDO:0016537, NFATC2-related) PMID:35789258 PMID:38427060
- NLRP1 (NLR family pyrin domain containing 1): red, (biallelic; Recurrent respiratory papillomatosis) PMID:31484767
- NOS2 (nitric oxide synthase 2): red, (biallelic; Disseminated CMV disease) PMID:31995689
- OAS2 (2'-5'-oligoadenylate synthetase 2): green, (biallelic; Autoinflammation and autoimmunity, systemic, with immune dysregulation 2, MIM# 621409)
- PLCG2 (phospholipase C gamma 2): green, (monoallelic; Hereditary susceptibility to infections, MONDO:0015979, PLCG2-related; Susceptibility to herpes virus)
- POLR3A (RNA polymerase III subunit A): amber, (monoallelic; Severe VZV infection) PMID:28783042 PMID:29728610
- POLR3C (RNA polymerase III subunit C): amber, (monoallelic; Severe VZV infection) PMID:28783042
- POLR3F (RNA polymerase III subunit F): red, (monoallelic; Immunodeficiency 101 (varicella zoster virus-specific), MIM# 619872) PMID:30211253
- RIPK3 (receptor interacting serine/threonine kinase 3): amber, (biallelic; Hereditary susceptibility to infections, MONDO:0015979, RIPK3-related; Recurrent HSV encephalitis)
- RNASEL (ribonuclease L): amber, (biallelic; Multisystem inflammatory syndrome, MONDO:0035375, RNASEL-related)
- SH2D1A (SH2 domain containing 1A): green, (x-linked; Host response to EBV infection; Lymphoproliferative syndrome, X-linked, 1	308240) PMID:9771704
- SNORA31 (small nucleolar RNA, H/ACA box 31): green, (monoallelic; {Encephalopathy, acute, infection-induced (herpes-specific), susceptibility to, 1}, MIM#	619396) PMID:31806906
- STAT1 (signal transducer and activator of transcription 1): green, (biallelic; Immunodeficiency 31B, mycobacterial and viral infections, autosomal recessive, MIM# 613796) PMID:12590259 PMID:16585605
- STAT2 (signal transducer and activator of transcription 2): green, (biallelic; Susceptibility to viral disease)
- TAOK2 (TAO kinase 2): red, (biallelic; Inborn error of immunity, MONDO:0003778, TAOK2-related) PMID:28385331
- TBK1 (TANK binding kinase 1): green, (monoallelic; Hereditary predisposition to infections, MONDO:0015979, TBK1-related) PMID:22851595
- TICAM1 (TIR domain containing adaptor molecule 1): green, (both monoallelic and biallelic; {Encephalopathy, acute, infection-induced (herpes-specific), susceptibility to, 6}, MIM# 614850) PMID:22105173 PMID:26513235
- TLR3 (toll like receptor 3): green, (both monoallelic and biallelic; {Immunodeficiency 83, susceptibility to viral infections}, MIM# 613002) PMID:17872438 PMID:25339207
- TLR7 (toll like receptor 7): green, (x-linked; Immunodeficiency 74, COVID19-related, X-linked, MIM# 301051) PMID:32706371
- TMC6 (transmembrane channel like 6): green, (unknown)
- TMC8 (transmembrane channel like 8): green, (unknown)
- TMEFF1 (transmembrane protein with EGF like and two follistatin like domains 1): green, (biallelic; Hereditary susceptibility to infections, MONDO:0015979, TMEFF1-related; HSV encephalitis)
- TNFRSF4 (TNF receptor superfamily member 4): red, (biallelic; Immunodeficiency 16, MIM#	615593) PMID:23897980
- TNFRSF9 (TNF receptor superfamily member 9): green, (biallelic; Immunodeficiency 109 with lymphoproliferation, MIM# 620282)
- TNFSF9 (TNF superfamily member 9): red, (biallelic; Hereditary susceptibility to infections, MONDO:0015979, TNFSF9-related) PMID:35657354
- TRAF3 (TNF receptor associated factor 3): red, (monoallelic; {?Encephalopathy, acute, infection-induced (herpes-specific), susceptibility to, 5}, MIM# 614849) PMID:20832341
- TRIM69 (tripartite motif containing 69): red, (both monoallelic and biallelic; Susceptibility to herpes simplex encephalitis) PMID:22105173
- UNC93B1 (unc-93B1 regulator of TLR signaling): amber, (biallelic; Encephalopathy, acute, infection-induced (herpes-specific), susceptibility to, 1) PMID:16973841 PMID:29768176
- XIAP (X-linked inhibitor of apoptosis): green, (x-linked; Lymphoproliferative syndrome, X-linked, 2	300635; Host response to EBV) PMID:17080092
- ZNFX1 (zinc finger NFX1-type containing 1): green, (biallelic; Immunodeficiency 91 and hyperinflammation, MIM# 619644) PMID:33872655
